abnormal mitochondrial morphology
Mus musculus, Mouse Genome Informatics, Mammalian Phenotype annotations of single-gene genotypes

any structural anomaly of the semiautonomous, self replicating organelles that occur in varying numbers, shapes, and sizes in the cytoplasm of virtually all eukaryotic cells; mitochondria are notably the site of tissue respiration

Identifier: MP:0006035
Synonyms: abnormal mitochondria morphology; abnormal mitochondrion morphology
Parent terms: is a abnormal intracellular organelle morphology
Child terms with annotated genes: increased mitochondrial number (19); decreased mitochondrial number (15); increased mitochondrial size (51); decreased mitochondrial size (16); abnormal mitochondrial shape (23); abnormal mitochondrial inner membrane morphology (69); abnormal mitochondrial matrix morphology (9); abnormal mitochondrial chromosome morphology (35); abnormal hepatocyte mitochondrial morphology (26); abnormal muscle fiber mitochondrial morphology (38); abnormal neuron mitochondrial morphology (15); abnormal fat cell mitochondrial morphology (4); abnormal sperm mitochondrial morphology (19)

Genes whose perturbation gives this phenotype (82):
- Tlr2 (toll-like receptor 2): Tlr2<tm1Kir>/Tlr2<tm1Kir> PMID:15546996
- Cst6 (cystatin E/M): Cst6<ichq>/Cst6<+> PMID:9212754
- Ido1 (indoleamine 2,3-dioxygenase 1): Ido1<tm1Alm>/Ido1<tm1Alm> PMID:30478397
- Pink1 (PTEN induced putative kinase 1): Pink1<tm1Vbae>/Pink1<tm1Vbae> PMID:21385841; Pink1<tm1.1Wrst>/Pink1<tm1.1Wrst> PMID:22265660
- Mrpl3 (mitochondrial ribosomal protein L3): Mrpl3<em1(IMPC)J>/Mrpl3<em1(IMPC)J> PMID:32376682
- Dnm1l (dynamin 1-like): Dnm1l<tm1.2Hise>/Dnm1l<tm1.2Hise> PMID:19752021; Dnm1l<tm1.2Miha>/Dnm1l<tm1.2Miha> PMID:19578372; Dnm1l<Py>/Dnm1l<Py> PMID:20585624; 1 more
- Npc1 (NPC intracellular cholesterol transporter 1): Npc1<m1N>/Npc1<m1N> PMID:15644330
- Tppp2 (tubulin polymerization-promoting protein family member 2): Tppp2<em1Nju>/Tppp2<em1Nju> PMID:30680919
- Mecr (mitochondrial trans-2-enoyl-CoA reductase): Mecr<tm1.1(fabI)Akast>/Mecr<tm1.1(fabI)Akast> PMID:28369354
- Hspd1 (heat shock protein 1 (chaperonin)): Hspd1<Gt(OST171441)Lex>/Hspd1<+> PMID:23466696
- Fbxo24 (F-box protein 24): Fbxo24<em1Syu>/Fbxo24<em1Syu> PMID:38470475
- Mfn1 (mitofusin 1): Mfn1<tm1Dcc>/Mfn1<tm1Dcc> PMID:12527753
- Ak2 (adenylate kinase 2): Ak2<Gt(OST495245)Lex>/Ak2<Gt(OST495245)Lex> PMID:33571905
- Chchd10 (coiled-coil-helix-coiled-coil-helix domain containing 10): Chchd10<em8Lutzy>/Chchd10<+> PMID:30877432
- Afg3l2 (AFG3-like AAA ATPase 2): Afg3l2<Emv66>/Afg3l2<Emv66> PMID:23041622; Afg3l2<Emv66>/Afg3l2<+> PMID:19625515
- Prickle3 (prickle planar cell polarity protein 3): Prickle3<em1Mxg>/Y PMID:32516135; Prickle3<em1Mxg>/Prickle3<+> PMID:32516135
- Snph (syntaphilin): Snph<tm1Zhs>/Snph<tm1Zhs> PMID:18191227
- Mrpl22 (mitochondrial ribosomal protein L22): Mrpl22<tm1b(KOMP)Mbp>/Mrpl22<tm1b(KOMP)Mbp> PMID:32376682
- Mir503hg (Mir503, Mir351, and Mir322 host gene): Mir503hg<em1Jina>/Mir503hg<em1Jina> PMID:36929003
- Prkn (parkin RBR E3 ubiquitin protein ligase): Prkn<tm1Ccs>/Prkn<tm1Ccs> PMID:21212098; Prkn<tm1Shn>/Prkn<tm1Shn> PMID:23152496
- Hacd2 (3-hydroxyacyl-CoA dehydratase 2): Hacd2<tm1b(EUCOMM)Hmgu>/Hacd2<tm1b(EUCOMM)Hmgu> PMID:36693621
- Acad8 (acyl-Coenzyme A dehydrogenase family, member 8): Acad8<m1Ytc>/Acad8<m1Ytc> PMID:21659959
- Rtn3 (reticulon 3): Rtn3<tm1Yanr>/Rtn3<tm1Yanr> PMID:35596061
- Coq7 (demethyl-Q 7): Coq7<tm1Tsh>/Coq7<tm1Tsh> PMID:11716496
- mt-Nd6 (NADH dehydrogenase 6, mitochondrial): mt-Nd6<m3Dwa> PMID:23129651
- Dap3 (death associated protein 3): Dap3<Gt(OST147863)Lex>/Dap3<Gt(OST147863)Lex> PMID:17135360
- Ins2 (insulin II): Ins2<Akita>/Ins2<+> PMID:16604193
- Qprt (quinolinate phosphoribosyltransferase): Qprt<Gt(OST337946)Lex>/Qprt<Gt(OST337946)Lex> PMID:30478397
- Ppargc1b (peroxisome proliferative activated receptor, gamma, coactivator 1 beta): Ppargc1b<tm1Lowl>/Ppargc1b<tm1Lowl> PMID:17141629
- Fdxr (ferredoxin reductase): Fdxr<tm1Xch>/Fdxr<+> PMID:28747430
- Hoxa11os (homeobox A11, opposite strand): Hoxa11os<em1Kaf>/Hoxa11os<em1Kaf> PMID:37494932
- Htra2 (HtrA serine peptidase 2): Htra2<tm1Jdo>/Htra2<tm1Jdo> PMID:15509788; Htra2<tm1.2Hohj>/Htra2<tm1.2Hohj> PMID:25531304
- Sod1 (superoxide dismutase 1, soluble): Sod1<tm1Leb>/Sod1<tm1Leb> PMID:25036096
- Ubiad1 (UbiA prenyltransferase domain containing 1): Ubiad1<em1Wwk>/Ubiad1<em1Wwk> PMID:29977031; Ubiad1<em1Wwk>/Ubiad1<+> PMID:29977031
- Noa1 (nitric oxide associated 1): Noa1<tm1Tze>/Noa1<tm1Tze> PMID:21118999
- Opa3 (optic atrophy 3): Opa3<m1Votr>/Opa3<m1Votr> PMID:18222992
- Pla2g6 (phospholipase A2, group VI): Pla2g6<tm1Tsu>/Pla2g6<tm1Tsu> PMID:21813701; Pla2g6<tm1.1Hlw>/Pla2g6<tm1.1Hlw> PMID:30088174
- Bmi1 (Bmi1 proto-oncogene, polycomb ring finger): Bmi1<tm1Brn>/Bmi1<tm1Brn> PMID:30906217
- Trp53 (transformation related protein 53): Trp53<tm1Tyj>/Trp53<tm1Tyj> PMID:28747430
- Cxadr (coxsackie virus and adenovirus receptor): Cxadr<tm1Dvst>/Cxadr<tm1Dvst> PMID:16079292
- Lamp2 (lysosomal-associated membrane protein 2): Lamp2<tm1Psa>/Lamp2<tm1Psa> PMID:28526246
- Ptcd2 (pentatricopeptide repeat domain 2): Ptcd2<Gt(RRF537)Byg>/Ptcd2<Gt(RRF537)Byg> PMID:18729827
- Micu1 (mitochondrial calcium uptake 1): Micu1<em#Fink>/Micu1<em#Fink> PMID:27477272
- Trp53inp1 (transformation related protein 53 inducible nuclear protein 1): Trp53inp1<tm1Acar>/Trp53inp1<tm1Acar> PMID:25828351
- Lrrk2 (leucine-rich repeat kinase 2): Lrrk2<tm1.1Hlme>/Lrrk2<tm1.1Hlme> PMID:25836420; Lrrk2<tm1.1Hlme>/Lrrk2<+> PMID:25836420
- Mfn2 (mitofusin 2): Mfn2<tm1Dcc>/Mfn2<tm1Dcc> PMID:12527753; Mfn2<tm2Dcc>/Mfn2<tm2Dcc> PMID:17296794
- Cert1 (ceramide transporter 1): Cert1<Gt(RRF047)Byg>/Cert1<Gt(RRF047)Byg> PMID:19139267
- Mrps22 (mitochondrial ribosomal protein S22): Mrps22<tm1.1(KOMP)Vlcg>/Mrps22<tm1.1(KOMP)Vlcg> PMID:32376682
- Polg2 (polymerase (DNA directed), gamma 2, accessory subunit): Polg2<tm1.1Wcc>/Polg2<tm1.1Wcc> PMID:23197651
- Adgrg6 (adhesion G protein-coupled receptor G6): Adgrg6<tm1Taki>/Adgrg6<tm1Taki> PMID:24082093
- Pten (phosphatase and tensin homolog): Pten<tm1.1Yxy>/Pten<tm1.1Yxy> PMID:29969932
- nr (nervous): nr/nr PMID:1196386
- Parl (presenilin associated, rhomboid-like): Parl<tm1.1Bdes>/Parl<tm1.1Bdes> PMID:30578322
- Tmem135 (transmembrane protein 135): Tmem135<fun025>/Tmem135<fun025> PMID:27863209
- Klc2 (kinesin light chain 2): Klc2<em1Jgao>/Klc2<em1Jgao> PMID:34014435
- Opa1 (OPA1, mitochondrial dynamin like GTPase): Opa1<Q285X>/Opa1<+> PMID:17428816; Opa1<lilr3>/Opa1<lilr3> PMID:20652258; Opa1<tm1.1Geno>/Opa1<+> PMID:23250881
- Pisd (phosphatidylserine decarboxylase): Pisd<Gt1(Betageo)Jev>/Pisd<Gt1(Betageo)Jev> PMID:16192276
- Gt(ROSA)26Sor (gene trap ROSA 26, Philippe Soriano): Gt(ROSA)26Sor<tm37(H1/tetO-RNAi:Tafazzin)Arte>/? PMID:21091282
- Oma1 (OMA1 zinc metallopeptidase): Oma1<tm1Otin>/Oma1<tm1Otin> PMID:22433842
- Mss51 (MSS51 mitochondrial translational activator): Mss51<tm1(KOMP)Vlcg>/Mss51<tm1(KOMP)Vlcg> PMID:29913553
- Kif5b (kinesin family member 5B): Kif5b<tm1Noh>/Kif5b<tm1Noh> PMID:9657148
- Pex13 (peroxisomal biogenesis factor 13): Pex13<tm1.1Crne>/Pex13<tm1.1Crne> PMID:12897163
- Mff (mitochondrial fission factor): Mff<Gt(AZ0438)Wtsi>/Mff<Gt(AZ0438)Wtsi> PMID:33476744
- Ulk1 (unc-51 like kinase 1): Ulk1<tm1.1Thsn>/Ulk1<tm1.1Thsn> PMID:18539900
- Rnaseh1 (ribonuclease H1): Rnaseh1<tm1Crh>/Rnaseh1<tm1Crh> PMID:12667461
- Cyp11a1 (cytochrome P450, family 11, subfamily a, polypeptide 1): Cyp11a1<tm2Bcc>/Cyp11a1<tm2Bcc> PMID:18174359; Cyp11a1<tm1.1Bcc>/Cyp11a1<tm1.1Bcc> PMID:22962254
- Pgam5 (phosphoglycerate mutase family member 5): Pgam5<tm1a(EUCOMM)Wtsi>/Pgam5<tm1a(EUCOMM)Wtsi> PMID:25222142; Pgam5<tm1d(EUCOMM)Wtsi>/Pgam5<tm1d(EUCOMM)Wtsi> PMID:26582950
- Mrps18c (mitochondrial ribosomal protein S18C): Mrps18c<tm1.1(KOMP)Vlcg>/Mrps18c<tm1.1(KOMP)Vlcg> PMID:32376682
- Sucla2 (succinate-Coenzyme A ligase, ADP-forming, beta subunit): Sucla2<Gt(SAbetageo)1Bhg>/Sucla2<Gt(SAbetageo)1Bhg> PMID:24271779
- Mrpl44 (mitochondrial ribosomal protein L44): Mrpl44<em1(IMPC)J>/Mrpl44<em1(IMPC)J> PMID:32376682
- Nrf1 (nuclear respiratory factor 1): Nrf1<tm1Rcs>/Nrf1<tm1Rcs> PMID:11134350
- Med30 (mediator complex subunit 30): Med30<m1Btlr>/Med30<m1Btlr>
- Ghitm (growth hormone inducible transmembrane protein): Ghitm<em1Ltk>/Ghitm<em1Ltk> PMID:35715207
- Mrtfa (myocardin related transcription factor A): Mrtfa<tm1Swm>/Mrtfa<tm1Swm> PMID:16847333
- Top1mt (DNA topoisomerase 1, mitochondrial): Top1mt<tm1.1Hlzh>/Top1mt<tm1.1Hlzh> PMID:22911747
- Pdss2 (prenyl (solanesyl) diphosphate synthase, subunit 2): Pdss2<kd>/Pdss2<kd> PMID:15200409
- Ndufs6 (NADH:ubiquinone oxidoreductase core subunit S6): Ndufs6<Gt(AR0138)Wtsi>/Ndufs6<Gt(AR0138)Wtsi> PMID:22474353
- Pvalb (parvalbumin): Pvalb<tm1Swal>/Pvalb<tm1Swal> PMID:16860487
- Them5 (thioesterase superfamily member 5): Them5<tm1Hem>/Them5<tm1Hem> PMID:22586271
- Pld6 (phospholipase D family member 6): Pld6<tm1.1Mafr>/Pld6<tm1.1Mafr> PMID:21397848
- Col8a2 (collagen, type VIII, alpha 2): Col8a2<tm1.1Asj>/Col8a2<tm1.1Asj> PMID:22002996
- Cisd2 (CDGSH iron sulfur domain 2): Cisd2<tm1Tfts>/Cisd2<tm1Tfts> PMID:19451219

Further genes annotated to more specific terms (135):
- 2500002B13Rik (RIKEN cDNA 2500002B13 gene)
- Aars1 (alanyl-tRNA synthetase 1)
- Abcg2 (ATP binding cassette subfamily G member 2 (Junior blood group))
- Ano5 (anoctamin 5)
- Atp5if1 (ATP synthase inhibitory factor subunit 1)
- Atpaf1 (ATP synthase mitochondrial F1 complex assembly factor 1)
- AU040320 (expressed sequence AU040320)
- b2b635Clo
- Bcl2l2 (BCL2-like 2)
- Bcs1l (BCS1 homolog, ubiquinol-cytochrome c reductase complex chaperone)
- Bdkrb2 (bradykinin receptor, beta 2)
- Bpnt1 (3'(2'), 5'-bisphosphate nucleotidase 1)
- Bud23 (BUD23, rRNA methyltransferase and ribosome maturation factor)
- Cacna1a (calcium channel, voltage-dependent, P/Q type, alpha 1A subunit)
- Cacna1s (calcium channel, voltage-dependent, L type, alpha 1S subunit)
- Capn3 (calpain 3)
- Cav2 (caveolin 2)
- Cbl (Cbl proto-oncogene)
- Cd44 (CD44 antigen)
- Cdk5rap1 (CDK5 regulatory subunit associated protein 1)
- Cfap119 (cilia and flagella associated protein 119)
- Chchd2 (coiled-coil-helix-coiled-coil-helix domain containing 2)
- Chdh (choline dehydrogenase)
- Clpp (caseinolytic mitochondrial matrix peptidase proteolytic subunit)
- Cluh (clustered mitochondria homolog)
- Cmtm3 (CKLF-like MARVEL transmembrane domain containing 3)
- Col6a3 (collagen, type VI, alpha 3)
- Cryba1 (crystallin, beta A1)
- Ctf1 (cardiotrophin 1)
- Ctns (cystinosis, nephropathic)
- Des (desmin)
- Dguok (deoxyguanosine kinase)
- Dhtkd1 (dehydrogenase E1 and transketolase domain containing 1)
- Dnajc11 (DnaJ heat shock protein family (Hsp40) member C11)
- Dnm2 (dynamin 2)
- Dst (dystonin)
- Epg5 (ectopic P-granules 5 autophagy tethering factor)
- Esrra (estrogen related receptor, alpha)
- Esrrg (estrogen-related receptor gamma)
- Fah (fumarylacetoacetate hydrolase)
- Fbxl4 (F-box and leucine-rich repeat protein 4)
- Fxn (frataxin)
- Gdap1 (ganglioside-induced differentiation-associated-protein 1)
- Gfer (growth factor, augmenter of liver regeneration)
- Gpx4 (glutathione peroxidase 4)
- Grid2 (glutamate receptor, ionotropic, delta 2)
- Gstz1 (glutathione transferase zeta 1 (maleylacetoacetate isomerase))
- Hadha (hydroxyacyl-CoA dehydrogenase trifunctional multienzyme complex subunit alpha)
- Hat1 (histone aminotransferase 1)
- Hexim1 (hexamethylene bis-acetamide inducible 1)
- Hgsnat (heparan-alpha-glucosaminide N-acetyltransferase)
- Hint2 (histidine triad nucleotide binding protein 2)
- Hmgcl (3-hydroxy-3-methylglutaryl-Coenzyme A lyase)
- Hprt1 (hypoxanthine phosphoribosyltransferase 1)
- Immt (inner membrane protein, mitochondrial)
- Iqgap2 (IQ motif containing GTPase activating protein 2)
- Klhl31 (kelch-like 31)
- Lancl1 (LanC (bacterial lantibiotic synthetase component C)-like 1)
- Lmod2 (leiomodin 2 (cardiac))
- Lonp1 (lon peptidase 1, mitochondrial)
- Lrrc46 (leucine rich repeat containing 46)
- Mettl15 (methyltransferase like 15)
- Mgme1 (mitochondrial genome maintenance exonuclease 1)
- Micu2 (mitochondrial calcium uptake 2)
- Mirc33
- Mmut (methylmalonyl-Coenzyme A mutase)
- Mpv17 (MpV17 mitochondrial inner membrane protein)
- Mrps12 (mitochondrial ribosomal protein S12)
- Mrs2 (MRS2 magnesium transporter)
- mt-Tl1 (tRNA leucine 1, mitochondrial)
- Mterf2 (mitochondrial transcription termination factor 2)
- Mtfmt (mitochondrial methionyl-tRNA formyltransferase)
- Mtm1 (X-linked myotubular myopathy gene 1)
- Mto1 (mitochondrial tRNA translation optimization 1)
- Muc2 (mucin 2)
- Ncoa3 (nuclear receptor coactivator 3)
- Ncoa5 (nuclear receptor coactivator 5)
- Ndufa13 (NADH:ubiquinone oxidoreductase subunit A13)
- Ndufs4 (NADH:ubiquinone oxidoreductase core subunit S4)
- Npl (N-acetylneuraminate pyruvate lyase)
- Orai1 (ORAI calcium release-activated calcium modulator 1)
- Ostn (osteocrin)
- Pex1 (peroxisomal biogenesis factor 1)
- Pex11a (peroxisomal biogenesis factor 11 alpha)
- Pex11b (peroxisomal biogenesis factor 11 beta)
- Pfn3 (profilin 3)
- Pla2g3 (phospholipase A2, group III)
- Pnpla2 (patatin-like phospholipase domain containing 2)
- Polg (polymerase (DNA directed), gamma)
- Pparg (peroxisome proliferator activated receptor gamma)
- Ppargc1a (peroxisome proliferative activated receptor, gamma, coactivator 1 alpha)
- Pptc7 (PTC7 protein phosphatase homolog)
- Prkg1 (protein kinase, cGMP-dependent, type I)
- Prss55 (serine protease 55)
- Ptcd1 (pentatricopeptide repeat domain 1)
- Pus1 (pseudouridine synthase 1)
- Rab7 (RAB7, member RAS oncogene family)
- Rangrf (RAN guanine nucleotide release factor)
- Rgn (regucalcin)
- Rhot1 (ras homolog family member T1)
- Ryr1 (ryanodine receptor 1, skeletal muscle)
- Ryr2 (ryanodine receptor 2, cardiac)
- Septin4 (septin 4)
- Serac1 (serine active site containing 1)
- Sesn2 (sestrin 2)
- Slc13a5 (solute carrier family 13 (sodium-dependent citrate transporter), member 5)
- Slc25a46 (solute carrier family 25, member 46)
- Slc25a48 (solute carrier family 25, member 48)
- Slc26a8 (solute carrier family 26, member 8)
- Slc8a1 (solute carrier family 8 (sodium/calcium exchanger), member 1)
- Slirp (SRA stem-loop interacting RNA binding protein)
- Spef2 (sperm flagellar 2)
- Spem2 (SPEM family member 2)
- Stim1 (stromal interaction molecule 1)
- Stmn2 (stathmin-like 2)
- stu (stumbler)
- Taldo1 (transaldolase 1)
- Tbc1d21 (TBC1 domain family, member 21)
- Tecrl (trans-2,3-enoyl-CoA reductase-like)
- Tex44 (testis expressed 44)
- Tfam (transcription factor A, mitochondrial)
- Them4 (thioesterase superfamily member 4)
- tip (tippy)
- Tk2 (thymidine kinase 2, mitochondrial)
- Tmem70 (transmembrane protein 70)
- Tmprss12 (transmembrane (C-terminal) protease, serine 12)
- Trap1 (TNF receptor-associated protein 1)
- Tulp2 (TUB like protein 2)
- Tyk2 (tyrosine kinase 2)
- Vcp (valosin containing protein)
- Vdac3 (voltage-dependent anion channel 3)
- Vps13a (vacuolar protein sorting 13A)
- Vps35 (VPS35 retromer complex component)
- Wdr81 (WD repeat domain 81)
- Zfp516 (zinc finger protein 516)
